GO term: myoblast fate determination
Species: Rattus norvegicus
Database: Gene Ontology annotations
Description: The cell fate determination process in which a cell becomes capable of differentiating autonomously into a myoblast regardless of its environment; upon determination, the cell fate cannot be reversed. A myoblast is a mononucleate cell type that, by fusion with other myoblasts, gives rise to the myotubes that eventually develop into skeletal muscle fibers.
Identifier: GO:0007518
Parent terms: is a cell fate determination; part of myoblast fate commitment
Aspect: biological process
Evidence codes: ISO sequence orthology; ISS sequence or structural similarity

Genes annotated directly (1):
- Myod1 (myogenic differentiation 1): acts upstream of or within, ISO | involved in, ISS PMID:12486129
